Organism: Homo sapiens
Source: ChEA3, Enrichr query co-occurrence library
Content: the 300 genes that most often appear with the factor in gene lists submitted for enrichment analysis

Co-occurring genes (297):
SOX9, SOX2, MEIS2, NCOA3, NR2F2, MEIS1, EGR1, NEUROD1, FOS, NFIA, ZIC2, NR2F1, CADM1, BDNF, PXDN, ETV1, CACNA1A, FZD9, NR4A2, LHX2, ID4, ZIC1, FGFR1, SALL1, AURKB,
VIM, NFIB, MECOM, EBF1, LEF1, FGFR2, NTRK2, PITX2, POU3F2, SOX11, CDH2, BHLHE40, JUN, SNAP25, CCND2, HOOK1, KLF4, SOX6, GATA3, LRIG1, HHAT, PTP4A3, CXCR4, MAFB, CPE,
LPAR1, TCF7L2, INSM1, NRCAM, EGR2, PAX3, ZEB2, EMX2, BCL11A, TFAP2A, EGFR, RUNX1T1, IGFBP5, PBX1, DACH1, ZFHX3, DLEC1, SGK1, PRDM16, GJA1, SOX5, GLI3, CCND1, NR2E1, ID2,
TGFB2, ESRRG, FGFR3, MSX1, DDR2, PROX1, NCAM1, BCL2, ISL1, GAD1, OTX2, KIF5C, PLPPR3, CADPS2, ONECUT2, ATF3, CELSR1, RUNX1, DUSP6, JAG1, ELAVL2, METAP2, FOXP1, PTCH1, GNAS,
PRNP, EPHA4, ZBTB16, NELL2, SFRP1, DPYSL3, SLC1A2, EDNRB, MYC, NR3C1, MEF2C, ESR1, THBS1, OTX1, NRXN1, FOXG1, NOTCH1, CHD6, CHD7, ASCL1, SATB2, EFNB2, WNT5A, GATD3, NPAS3,
GLI2, ZBTB20, EFNA5, GFRA1, BCL6, MAP1B, PLXNA2, CDKN1A, BMP7, NAV2, VEGFA, ANK1, ETS1, GNG4, KCNMA1, DDIT4, TENM4, SLC1A3, IGF1R, PLAGL1, FOXO1, FOXO3, PRDM1, CXXC1, IGFBP3,
DPYSL2, ANK3, CRMP1, RFX4, FOXP2, FOXA1, WT1, DLX1, STMN2, SPOCK1, TFAP2C, VCAN, ERBB4, HOOK2, RTN1, PRRX1, ID3, MSX2, ZFHX4, LRP2, CDK6, DLX2, BTG2, PDGFRA, ZIC5,
CNTN1, PTN, MEST, CITED2, FOXC1, CCN1, GABRB3, TRPS1, RELN, CLU, INA, FN1, CAMK2N1, SFRP2, MYB, SOX21, GAP43, CCN2, NR5A2, NRG1, INHBB, RGS2, ANK2, TXNIP, TEAD1,
GBX2, KIT, ONECUT1, SLC2A1, VAV3, MAF, POU3F3, DTNA, GAD2, EOMES, PTPRN2, CDKN1C, SOX4, ELAVL4, TGFBR3, NFIX, ARID5B, PKN1, HDAC9, MRTFA, MAPK10, TBX3, NMNAT2, PLPP3, DMRTA2,
RORA, EGR3, PCDH8, SYT13, JARID2, TPM1, CHEK2, EBF3, SLC7A11, CXCL12, MLF2, SMAD3, PCDHB16, FABP7, SLIT2, BMP4, STAT3, OLFM1, DLK1, NEFM, MYCN, ADGRV1, NRP1, EPAS1, NFASC,
ID1, PPARG, CYP1B1, PTPRZ1, SYT1, SMARCA2, LHX1, SERPINB8, FOXA2, ZFP36L1, NRN1, LGALS12, SP8, MITF, SOX1, SOCS2, CACNB2, SIX3, ABLIM1, FAT1, GRB10, SATB1, TIMP3, DUSP12, SEMA6A,
NEFL, LIFR, SALL3, LRP4, VCAM1, PAX7, SIX1, MYO10, ENPP2, CREB5, ITGB8, STAT1, FZD7, BMPR1B, PDPK1, DNER, NPPC, LHFPL3, TWIST1, KLF6, CTDSP2, PTGS2

Transcription factor: PAX6 (paired box 6)
